Organism: Rattus norvegicus
Source: miRDB v6.0
Method: targets predicted by MirTarget, scored from 50 to 100; a score above 80 is most likely real

Predicted targets, score 80 to 90 (59):
Slc18a2 Creb3l2 Tmem117 Aspa Nsrp1 Stard3nl Fst Gpr6 Nat1 Mfap2 Zcchc24 Vamp2 Meox2 Coxfa4 Atp1b4 Akirin1 Dynlt3 Ltbp4 Dorip1 Rap1a Sim1 2310002L09Rikl Zfp512b Tjp1 Crispld1
Rorb Spcs3 Fmnl1 Cmtm3 Vom2r31 Slc45a2 Ndufaf4 Nrm Ankrd12 Cebpz Net1 Cdk19 Caps2 Ap1s2 Zfp111 Tmem260 Tmem26 Six4 Lrrc7 Med30 Plscr1 Myod1 Notch1 Gata6 Cav2
B4galt1 Hectd2 Tlr3 Mier3 Ythdf3 Cdca7 Fgl2 Alcam Sema6d

Predicted targets, score 90 to 100 (36):
Sh2d1a, Rhobtb1, Tmem243, Yipf4, Pof1b, Ngf, Lmx1a, Zfp39, Rnf145, Zfp830, Ppil4, Wnt3, Slc5a7, Rergl, Pdcd2l, Faap24, Neurod1, Spata22, Piezo1, Tmem132b, Arl4c, Nxph1, Gdap1, Sec16a, Ghr,
Elavl2, Fam91a1, Rp2, Fosl1, Jrkl, Tmem47, Smurf2, Sall3, Gabpa, Ikzf5, Stip1

microRNA: rno-miR-568
